# PMC7611259-EMS114661-supplement-Supplementary Tables.xlsx-ST18-Unnamed 9 ST18

Organism: Homo sapiens
Source: Enrichr library Rummagene transcription factors
Set type: gene sets mined from supplementary tables of open-access papers
Resource: https://rummagene.com/

Genes (37):
NMB, TRAFD1, PLK2, PAFAH1B1, ZBTB17, CCDC141, WDR73, UBE2D2, INPP5K, IGF1R, HABP2, SLC35F1, BCR, ACTBL2, TTN, GAPT, ADAMTSL3, CXXC5, DDI2, ALPK3, PAIP2, SLC22A15, PLN, DCBLD1, VANGL1,
SYNM, CYSTM1, NGF, SPEN, GHSR, ADAMTS6, SEC11A, CALU, TMEM212, BNC1, NHLH2, CEP85L

Study: PMC7611259
